# AMP salvage

Organism: Xenopus laevis
Source: Gene Ontology annotations
Aspect: biological process
Evidence codes: IEA electronic annotation

The chemical reactions and pathways resulting in the formation of adenosine monophosphate (AMP) from derivatives of it (either adenine, ADP or adenosine 3',5'-bisphosphate) without de novo synthesis.

Genes annotated directly (2):
- adk.S (adenosine kinase S homeolog): acts upstream of or within, IEA
- aprt.L (adenine phosphoribosyltransferase L homeolog): acts upstream of or within, IEA

Identifier: GO:0044209
Synonyms: adenosine monophosphate salvage; AMP biosynthetic process via salvage pathway
Parent terms: is a AMP biosynthetic process; is a purine ribonucleotide salvage
